negative regulation of lncRNA transcription
Gallus gallus, Gene Ontology annotations

Any process that decreases the frequency, rate or extent of the synthesis of a lncRNA.

Identifier: GO:0140744
Parent terms: is a negative regulation of DNA-templated transcription; is a regulation of lncRNA transcription
Regulates: negatively regulates lncRNA transcription
Aspect: biological process
Evidence codes: IEA electronic annotation; ISS sequence or structural similarity

Genes annotated directly (2):
- ZC3H4 (zinc finger CCCH-type containing 4): involved in, IEA
- WDR82 (WD repeat domain 82): involved in, IEA; ISS
